GO term: facial nucleus development
Species: Gallus gallus
Database: Gene Ontology annotations
Description: The process whose specific outcome is the progression of the facial nucleus over time, from its formation to the mature structure.
Identifier: GO:0021754
Parent terms: is a neural nucleus development; part of pons development
Aspect: biological process
Evidence codes: IEA electronic annotation

Genes annotated directly (1):
- ATF2 (activating transcription factor 2): involved in, IEA
